Organism: Mus musculus
Source: miEAA, NPInter mature

microRNAs (26):
- mmu-miR-126a-5p
- mmu-miR-136-3p
- mmu-miR-139-3p
- mmu-miR-155-5p
- mmu-miR-15a-3p
- mmu-miR-15b-3p
- mmu-miR-16-1-3p
- mmu-miR-185-5p
- mmu-miR-1907
- mmu-miR-1928
- mmu-miR-1930-5p
- mmu-miR-195a-5p
- mmu-miR-1967
- mmu-miR-221-3p
- mmu-miR-222-3p
- mmu-miR-30c-1-3p
- mmu-miR-30c-2-3p
- mmu-miR-322-3p
- mmu-miR-3473a
- mmu-miR-497a-5p
- mmu-miR-669g
- mmu-miR-705
- mmu-miR-741-3p
- mmu-miR-7a-1-3p
- mmu-miR-880-3p
- mmu-miR-882

microRNA set: Ypel3
